MP_CARDIOVALVULITIS
Mus musculus, MSigDB 2026.2.Mm, Mammalian Phenotype Ontology

local accumulation of fluid, plasma proteins, and leukocytes in one or more valves of the heart

Exact source: MP:0031118

Members (5):
Lpo, Notch1, Rbpj, Tax1bp1, Tnf
